# type I activin receptor binding

Organism: Canis lupus familiaris
Source: Gene Ontology annotations
Aspect: molecular function
Evidence codes: IEA electronic annotation

Binding to a type I activin receptor.

Genes annotated directly (1):
- SMAD6 (SMAD family member 6): enables, IEA

Identifier: GO:0070698
Parent terms: is a activin receptor binding
